Gene list: PMC2605486__F3
Species: Homo sapiens
Database: Harmonizome dataset PFOCR Pathway Figure Associations 2024
Description: Progressive changes in progenitor cells during motor neuron development (Pathway Figure Optical Character Recognition, )
Study: PMC2605486
Link: https://pfocr.wikipathways.org/figures/PMC2605486__F3.html
Set type: pathway
Association: protein-pathway associations extracted from figures in published literature
Measurement: association by literature curation

Genes (13):
- ISL1 (ISL LIM homeobox 1)
- ISL2 (ISL LIM homeobox 2)
- OLIG2 (oligodendrocyte transcription factor 2)
- PAX6 (paired box 6)
- SHH (sonic hedgehog signaling molecule)
- SOX1 (SRY-box transcription factor 1)
- SOX10 (SRY-box transcription factor 10)
- SOX13 (SRY-box transcription factor 13)
- SOX2 (SRY-box transcription factor 2)
- SOX21 (SRY-box transcription factor 21)
- SOX3 (SRY-box transcription factor 3)
- SOX8 (SRY-box transcription factor 8)
- SOX9 (SRY-box transcription factor 9)
